RPS15AP21 (Homo sapiens): relations recorded in curated interaction databases

RPS15AP21 interacts with WWOX (BioGRID) [PMID 24550385].